microRNA set: Snrnp70
Species: Mus musculus
Database: miEAA, miRTarBase mature

microRNAs (1):
mmu-miR-136-5p
